Organism: Mus musculus
Source: DIANA-TarBase v9

Targets supported by HITS-CLIP (3):
Sik3, Coxfa4, Eif5

microRNA: mmu-miR-6402
